# heparan sulfate proteoglycan catabolic process

Organism: Homo sapiens
Source: Harmonizome dataset GO Biological Process Annotations 2023
Set type: biological process
Association: gene-biological process associations from curated gene annotations
Measurement: association by literature curation

The chemical reactions and pathways resulting in the breakdown of proteoglycan containing heparan sulfate, any member of a group of glycosaminoglycans that have repeat units consisting of alternating alpha-(1->4) linked hexuronic acid and glucosamine residues, the former being a mixture of sulfated and nonsulfated D-glucuronic and L-iduronic acids, and the latter being either sulfated or acetylated on its amino group as well as sulfated on one of its hydroxyl groups. (Gene Ontology, GO_0030200)

Genes (6):
GLB1, GPC1, HPSE, IDUA, NAGLU, SGSH

Link: http://amigo.geneontology.org/amigo/term/GO_0030200
